Organism: Homo sapiens
Source: DGIdb

Targets (34):
- PDE6C (phosphodiesterase 6C): inhibitor; ChEMBL
- PDE4A (phosphodiesterase 4A): inhibitor; ChEMBL, TEND, TdgClinicalTrial
- PDE5A (phosphodiesterase 5A): inhibitor; ChEMBL, TEND, TdgClinicalTrial
- PDE3B (phosphodiesterase 3B): inhibitor; ChEMBL
- PDE3A (phosphodiesterase 3A): inhibitor; ChEMBL
- PDE1A (phosphodiesterase 1A): inhibitor; ChEMBL
- PDE1B (phosphodiesterase 1B): inhibitor; ChEMBL
- CXCL8 (C-X-C motif chemokine ligand 8): NCI
- PDE4C (phosphodiesterase 4C): inhibitor; ChEMBL
- PDE6D (phosphodiesterase 6D): inhibitor; ChEMBL
- PCNA (proliferating cell nuclear antigen): NCI
- ITGB2 (integrin subunit beta 2): NCI
- VWF (von Willebrand factor): NCI
- PDE6H (phosphodiesterase 6H): inhibitor; ChEMBL
- IL1B (interleukin 1 beta): NCI
- PDE7A (phosphodiesterase 7A): inhibitor; ChEMBL
- PDE6A (phosphodiesterase 6A): inhibitor; ChEMBL
- PDE2A (phosphodiesterase 2A): inhibitor; ChEMBL
- ADORA1 (adenosine A1 receptor): TdgClinicalTrial
- PDE1C (phosphodiesterase 1C): inhibitor; ChEMBL
- PDE6B (phosphodiesterase 6B): inhibitor; ChEMBL
- ADORA2A (adenosine A2a receptor): inhibitor; ChEMBL, TdgClinicalTrial
- PDE9A (phosphodiesterase 9A): inhibitor; ChEMBL
- ADORA2B (adenosine A2b receptor): inhibitor; ChEMBL, GuideToPharmacology
- LINC00473 (long independently transcribed non-coding RNA 473): inhibitor; ChEMBL
- PDE7B (phosphodiesterase 7B): inhibitor; ChEMBL
- TNF (tumor necrosis factor): TTD
- PDE6G (phosphodiesterase 6G): inhibitor; ChEMBL
- PDE8B (phosphodiesterase 8B): inhibitor; ChEMBL
- GFAP (glial fibrillary acidic protein): NCI
- PDE4D (phosphodiesterase 4D): inhibitor; ChEMBL
- PDE8A (phosphodiesterase 8A): inhibitor; ChEMBL
- PDE4B (phosphodiesterase 4B): inhibitor; ChEMBL, TEND, TdgClinicalTrial
- BCL2 (BCL2 apoptosis regulator): NCI

Compound: PENTOXIFYLLINE
